microRNA set: GO0004559 alpha mannosidase activity
Species: Mus musculus
Database: miEAA, miRWalk GO mature

microRNAs (5):
mmu-miR-149-5p mmu-miR-15a-5p mmu-miR-181a-5p mmu-miR-340-5p mmu-miR-34b-5p
